wybutosine biosynthesis
Homo sapiens, HumanCyc, ConsensusPathDB

Genes (3):
- TYW3 (tRNA-yW synthesizing protein 3 homolog)
- LCMT2 (leucine carboxyl methyltransferase 2)
- TYW1 (tRNA-yW synthesizing protein 1 homolog)
